Organism: Drosophila melanogaster
Source: Alliance of Genome Resources disease annotations
Evidence codes: IEA electronic annotation

Associated genes (99):
- Idgf5 (Imaginal disc growth factor 5): marker via orthology, IEA based on CHI3L1 (Hsa)
- Cyp18a1 (Cytochrome P450 18a1): marker via orthology, IEA based on CYP2J2 (Hsa), CYP2R1 (Hsa)
- Jheh2 (Juvenile hormone epoxide hydrolase 2): implicated via orthology, IEA based on EPHX1 (Hsa)
- robo2 (roundabout 2): marker via orthology, IEA based on ROBO1 (Hsa)
- Tl (Toll): marker via orthology, IEA based on TLR4 (Hsa)
- EcR (Ecdysone receptor): marker via orthology, IEA based on NR1H3 (Hsa)
- Spn31A (Serpin 31A): implicated via orthology, IEA based on AGT (Hsa) | marker via orthology, IEA based on SERPINA1 (Hsa)
- grn (grain): marker via orthology, IEA based on GATA2 (Hsa)
- Spn42Dd (Serpin 42Dd): marker via orthology, IEA based on SERPINA1 (Hsa) | implicated via orthology, IEA based on AGT (Hsa)
- Spn28B (Serpin 28B): marker via orthology, IEA based on SERPINA1 (Hsa) | implicated via orthology, IEA based on AGT (Hsa)
- kl-3 (male fertility factor kl3): marker via orthology, IEA based on DNAH8 (Hsa)
- Idgf2 (Imaginal disc growth factor 2): marker via orthology, IEA based on CHI3L1 (Hsa)
- Cyp301a1 (Cytochrome P450 301a1): marker via orthology, IEA based on CYP24A1 (Hsa), CYP27B1 (Hsa)
- Ance-5 (Ance-5): implicated via orthology, IEA based on ACE (Hsa)
- Cyp12a5 (Cytochrome P450 12a5): marker via orthology, IEA based on CYP24A1 (Hsa), CYP27B1 (Hsa)
- nan (nanchung): marker via orthology, IEA based on TRPV5 (Hsa), TRPV6 (Hsa)
- Spn28F (Serpin 28F): marker via orthology, IEA based on SERPINA1 (Hsa) | implicated via orthology, IEA based on AGT (Hsa)
- Ance-2 (Ance-2): implicated via orthology, IEA based on ACE (Hsa)
- Cubn2 (Cubilin 2): marker via orthology, IEA based on CUBN (Hsa)
- Jheh3 (Juvenile hormone epoxide hydrolase 3): implicated via orthology, IEA based on EPHX1 (Hsa)
- put (punt): marker via orthology, IEA based on ACVR2B (Hsa)
- Glut1 (Glucose transporter 1): marker via orthology, IEA based on SLC2A1 (Hsa)
- Cht9 (Chitinase 9): marker via orthology, IEA based on CHI3L1 (Hsa)
- qua (quail): marker via orthology, IEA based on GSN (Hsa)
- CG31926 (uncharacterized protein): marker via orthology, IEA based on REN (Hsa)
- CG31928 (uncharacterized protein): marker via orthology, IEA based on REN (Hsa)
- CG32536 (uncharacterized protein): marker via orthology, IEA based on EBAG9 (Hsa)
- Ogg1 (8-oxoguanine DNA glycosylase): marker via orthology, IEA based on OGG1 (Hsa)
- osa (osa): marker via orthology, IEA based on ARID1A (Hsa)
- Spn27A (Serpin 27A): marker via orthology, IEA based on SERPINA1 (Hsa), SERPINF2 (Hsa) | implicated via orthology, IEA based on AGT (Hsa)
- Hr96 (Hormone receptor-like in 96): marker via orthology, IEA based on VDR (Hsa)
- Gpxl (Glutathione peroxidase-like): marker via orthology, IEA based on GPX1 (Hsa), GPX3 (Hsa)
- raskol (raskol): marker via orthology, IEA based on DAB2IP (Hsa)
- Ance-4 (Ance-4): implicated via orthology, IEA based on ACE (Hsa)
- Cyp49a1 (Cytochrome P450 49a1): marker via orthology, IEA based on CYP24A1 (Hsa), CYP27B1 (Hsa)
- iav (inactive): marker via orthology, IEA based on TRPV5 (Hsa), TRPV6 (Hsa)
- Spn47C (Serpin 47C): marker via orthology, IEA based on SERPINA1 (Hsa) | implicated via orthology, IEA based on AGT (Hsa)
- Pvr (PDGF- and VEGF-receptor related): implicated via orthology, IEA based on FLT1 (Hsa)
- Cyp12d1-d (Cytochrome P450 12d1 distal): marker via orthology, IEA based on CYP24A1 (Hsa), CYP27B1 (Hsa)
- robo1 (roundabout 1): marker via orthology, IEA based on ROBO1 (Hsa)
- Acer (Angiotensin-converting enzyme-related): implicated via orthology, IEA based on ACE (Hsa)
- IscU (Iron-sulfur cluster assembly enzyme): marker via orthology, IEA based on ISCU (Hsa)
- CG10638 (uncharacterized protein): marker via orthology, IEA based on Akr1c3 (Rno)
- CG10863 (uncharacterized protein): marker via orthology, IEA based on AKR1C3 (Hsa)
- PMCA (plasma membrane calcium ATPase): marker via orthology, IEA based on ATP2B1 (Hsa), ATP2B2 (Hsa), ATP2B3 (Hsa), ATP2B4 (Hsa)
- Spn55B (Serpin 55B): implicated via orthology, IEA based on AGT (Hsa) | marker via orthology, IEA based on SERPINA1 (Hsa)
- CG9095 (uncharacterized protein): implicated via orthology, IEA based on CD46 (Hsa)
- Ance (Angiotensin converting enzyme): implicated via orthology, IEA based on ACE (Hsa)
- Cht7 (Chitinase 7): marker via orthology, IEA based on CHI3L1 (Hsa)
- Idgf1 (Imaginal disc growth factor 1): marker via orthology, IEA based on CHI3L1 (Hsa)
- CG31661 (uncharacterized protein): marker via orthology, IEA based on REN (Hsa)
- Spn88Ea (Serpin 88Ea): marker via orthology, IEA based on SERPINA1 (Hsa) | implicated via orthology, IEA based on AGT (Hsa)
- Spn28Dc (Serpin 28Dc): marker via orthology, IEA based on SERPINA1 (Hsa), SERPINE1 (Hsa)
- Cyp12e1 (Cytochrome P450 12e1): marker via orthology, IEA based on CYP24A1 (Hsa), CYP27B1 (Hsa)
- Dhc1 (Dynein heavy chain 1): marker via orthology, IEA based on DNAH8 (Hsa)
- Idgf4 (Imaginal disc growth factor 4): marker via orthology, IEA based on CHI3L1 (Hsa)
- Cyp303a1 (Cytochrome P450 303a1): marker via orthology, IEA based on CYP2J2 (Hsa)
- Ccn (Ccn): marker via orthology, IEA based on CCN3 (Hsa)
- robo3 (roundabout 3): marker via orthology, IEA based on ROBO1 (Hsa)
- mei-P26 (meiotic P26): marker via orthology, IEA based on PML (Hsa)
- N (Notch): implicated via orthology, IEA based on Notch2 (Mmu)
- Idgf3 (Imaginal disc growth factor 3): marker via orthology, IEA based on CHI3L1 (Hsa)
- Nos (Nitric oxide synthase): marker via orthology, IEA based on Nos3 (Rno)
- Spn38F (Serpin 38F): implicated via orthology, IEA based on AGT (Hsa) | marker via orthology, IEA based on SERPINA1 (Hsa)
- Cyp12c1 (Cytochrome P450 12c1): marker via orthology, IEA based on CYP24A1 (Hsa), CYP27B1 (Hsa)
- Ptp61F (Protein tyrosine phosphatase 61F): marker via orthology, IEA based on PTPN2 (Hsa)
- Ance-3 (Ance-3): implicated via orthology, IEA based on ACE (Hsa)
- Pde11 (Phosphodiesterase 11): implicated via orthology, IEA based on Pde5a (Rno)
- Gel (Gelsolin): marker via orthology, IEA based on GSN (Hsa)
- Spn53F (Serpin 53F): implicated via orthology, IEA based on AGT (Hsa) | marker via orthology, IEA based on SERPINA1 (Hsa)
- hts (hu li tai shao): marker via orthology, IEA based on ADD1 (Hsa)
- Spn88Eb (Serpin 88Eb): marker via orthology, IEA based on SERPINA1 (Hsa) | implicated via orthology, IEA based on AGT (Hsa)
- RyR (Ryanodine receptor): marker via orthology, IEA based on RYR1 (Hsa), RYR2 (Hsa), RYR3 (Hsa)
- Gtpx (Glutathione peroxidase homolog with thioredoxin peroxidase activity): marker via orthology, IEA based on GPX4 (Hsa)
- Spn43Aa (Serpin 43Aa): marker via orthology, IEA based on SERPINA1 (Hsa) | implicated via orthology, IEA based on AGT (Hsa)
- Cubn (Cubilin): marker via orthology, IEA based on CUBN (Hsa)
- Egfr (Epidermal growth factor receptor): marker via orthology, IEA based on ERBB2 (Hsa)
- Idgf6 (Imaginal disc growth factor 6): marker via orthology, IEA based on CHI3L1 (Hsa)
- Cht10 (Chitinase 10): marker via orthology, IEA based on CHI3L1 (Hsa)
- ARY (Aldo-keto reductase on Y): marker via orthology, IEA based on AKR1C3 (Hsa), Akr1c3 (Rno)
- Cyp12a4 (Cytochrome P450 12a4): marker via orthology, IEA based on CYP24A1 (Hsa), CYP27B1 (Hsa)
- Corin (corin): implicated via orthology, IEA based on CORIN (Hsa)
- Itpr (Inositol 1,4,5,-trisphosphate receptor): marker via orthology, IEA based on ITPR1 (Hsa), ITPR2 (Hsa), ITPR3 (Hsa)
- Cyp305a1 (Cytochrome P450 305a1): marker via orthology, IEA based on CYP2J2 (Hsa)
- Cbp53E (Calbindin 53E): marker via orthology, IEA based on CALB1 (Hsa)
- Cyp12d1-p (Cytochrome P450 12d1 proximal): marker via orthology, IEA based on CYP24A1 (Hsa), CYP27B1 (Hsa)
- if (inflated): marker via orthology, IEA based on Itga4 (Rno)
- CG9436 (uncharacterized protein): marker via orthology, IEA based on AKR1C3 (Hsa), Akr1c3 (Rno)
- Jheh1 (Juvenile hormone epoxide hydrolase 1): implicated via orthology, IEA based on EPHX1 (Hsa)
- Timp (Tissue inhibitor of metalloproteases): marker via orthology, IEA based on TIMP1 (Hsa)
- ko (knockout): implicated via orthology, IEA based on STOX1 (Hsa)
- nej (nejire): marker via orthology, IEA based on CREBBP (Hsa)
- Cyp12b2 (Cytochrome P450 12b2): marker via orthology, IEA based on CYP24A1 (Hsa), CYP27B1 (Hsa)
- Spn28Db (Serpin 28Db): implicated via orthology, IEA based on AGT (Hsa) | marker via orthology, IEA based on SERPINA1 (Hsa)
- fabp (fatty acid binding protein): marker via orthology, IEA based on FABP4 (Hsa)
- nec (necrotic): implicated via orthology, IEA based on AGT (Hsa) | marker via orthology, IEA based on SERPINA1 (Hsa)
- Spn28Da (Serpin 28Da): marker via orthology, IEA based on SERPINA1 (Hsa) | implicated via orthology, IEA based on AGT (Hsa)
- Tehao (tehao): marker via orthology, IEA based on TLR4 (Hsa)
- sima (similar): marker via orthology, IEA based on EPAS1 (Hsa), HIF1A (Hsa)

Further genes annotated to more specific terms (6):
- CG31343 (uncharacterized protein)
- CG4467 (uncharacterized protein)
- CG5849 (uncharacterized protein)
- Col4a1 (Collagen type IV alpha 1)
- Rrp1 (Recombination repair protein 1)
- sax (saxophone)

Disease: pre-eclampsia
A hypertension occurring during pregnancy characterized by large amounts of protein in the urine (proteinuria) and edema, usually by the last trimester of pregnancy.
Identifier: DOID:10591
Synonyms: edema proteinuria hypertension gestosis; EPH complex; EPH Gestosis; gestational hypertension; hypertension induced by pregnancy; PEE
Parent terms: is a Pregnancy-Induced Hypertension
Child terms with annotated genes: mild pre-eclampsia (1); severe pre-eclampsia (8)
